regulation of chromosome segregation
Macaca mulatta, Gene Ontology annotations

Any process that modulates the frequency, rate or extent of chromosome segregation, the process in which genetic material, in the form of chromosomes, is organized and then physically separated and apportioned to two or more sets.

Identifier: GO:0051983
Parent terms: is a regulation of cell cycle process
Regulates: regulates chromosome segregation
Child terms with annotated genes: regulation of sister chromatid segregation (70); positive regulation of chromosome segregation (21); negative regulation of chromosome segregation (25); regulation of homologous chromosome segregation (2); regulation of chromosome separation (56)
Aspect: biological process
Evidence codes: IEA electronic annotation

Genes annotated directly: involved in, IEA (8):
- KIF2B (kinesin family member 2B)
- PUM2 (pumilio RNA binding family member 2)
- PUM1 (pumilio RNA binding family member 1)
- PPP2R2D (protein phosphatase 2 regulatory subunit Bdelta)
- ZNF207 (zinc finger protein 207)
- KIF2C (kinesin family member 2C)
- BUB1 (BUB1 mitotic checkpoint serine/threonine kinase)
- PPP2R2A (protein phosphatase 2 regulatory subunit Balpha)

Further genes annotated to more specific terms (79):
CDK1, BUB1B, CDK5RAP2, TPR, MAD2L1BP, TEX14, NCAPG, BECN1, NEK6, SKA1, DYNC1LI1, PRAP1, XRCC3, BUB3, HNRNPU, MAPK15, RAD18, HORMAD1, USP44, TRIP13, NDC80, HECW2, PRP4K, ANAPC2, A0A1D5QZV0,
CSNK2A2, RCC2, KNTC1, GEN1, CENPE, ANAPC1, UBE2C, MOS, CHFR, RIOK2, NUMA1, NSMCE2, NCAPG2, CDC20, KAT2B, ZWINT, ZWILCH, MAD1L1, ANAPC15, ANAPC5, RMI2, ANAPC4, ANAPC7, LCMT1, CDC23,
ANAPC11, AURKB, HASPIN, MAD2L1, SMC6, SMC2, F7EBI3, TTK, TACC3, CDC16, RAD21, SIRT2, IK, SMC4, RB1, KAT5, ZW10, PLK1, CCNB1, FBXO5, A0A5F8A153, LAMTOR1, SKA3, IHO1, CUL3,
SPDL1, CDC6, CDC27, ATM
